# Adenolymphoma

Organism: Homo sapiens
Source: Enrichr library DisGeNET
Set type: genes associated with a disease
Resource: https://www.disgenet.org

Genes (10):
LEP, NPC1, AR, CRTC1, DEFA1B, DEFA1, CRTC3, DEFA1A3, PDLIM7, MAML2
